Organism: Mus musculus
Source: SMPDB, Enrichment Map gene sets
Note: members projected from human orthologs

Genes (21):
- Bpgm (2,3-bisphosphoglycerate mutase)
- G6pc1 (glucose-6-phosphatase catalytic subunit 1)
- Slc25a11 (solute carrier family 25 (mitochondrial carrier oxoglutarate carrier), member 11)
- Aldoa (aldolase A, fructose-bisphosphate)
- Mdh2 (malate dehydrogenase 2, NAD (mitochondrial))
- Pank1 (pantothenate kinase 1)
- Gpi1 (glucose-6-phosphate isomerase 1)
- Slc2a2 (solute carrier family 2 (facilitated glucose transporter), member 2)
- Pck1 (phosphoenolpyruvate carboxykinase 1, cytosolic)
- Pcx (pyruvate carboxylase)
- Hk2 (hexokinase 2)
- Mpc1 (mitochondrial pyruvate carrier 1)
- Slc37a4 (solute carrier family 37 (glucose-6-phosphate transporter), member 4)
- Ldha (lactate dehydrogenase A)
- Fbp1 (fructose bisphosphatase 1)
- Pgm1 (phosphoglucomutase 1)
- Pgam2 (phosphoglycerate mutase 2)
- Eno1b (enolase 1B, retrotransposed)
- Pgam1 (phosphoglycerate mutase 1)
- Tpi1 (triosephosphate isomerase 1)
- Galm (galactose mutarotase)

Pathway: Glycogenosis, Type IC
Identifier: SMP0000574
